Cell type: Intestinal cells, Gut
Species: Mus musculus
Database: singleCellBase
Subtypes: Intestinal lineage
Papers: Single-cell transcriptome analysis identifies distinct cell types and niche signaling in a primary gastric organoid model
Tissue: Gut

Markers, PMID 30872643 (2):
- Cdx1 (caudal type homeobox 1)
- Muc2 (mucin 2)
